RERFLCKJ
Homo sapiens, Harmonizome dataset CCLE Cell Line Gene CNV Profiles

A immortal human cell line cell that has the characteristics: Japanese lung adenocarcinoma, highly metastatic in SCID mice. Also refer to RCB0444 RCRF-LC-AI. Cell growth is slow. (Cell Line Ontology, CLO_0050047)

Set type: cell line
Association: gene-cell line associations by copy number variation of gene across cell lines
Measurement: copy number variation by microarray

High copy number (712):
DNASE2B, SNORD45B, DNAJB4, RABGGTB, MSH4, CTBS, CCN1, LINC01555, SNORD45A, IFI44, DNAI3, SNORD45C, ODF2L, RPF1, CLCA3P, LOC646626, BCL10, CLCA4, FPGT, CLCA1, SAMD13, ERICH3, MIGA1, CLCA2, NEXN,
LHX8, ADGRL4, UOX, SH3GLB1, IFI44L, MCOLN3, FUBP1, GNG5, MCOLN2, GIPC2, TTLL7, LPAR3, SYDE2, ACADM, PRKACB, MIR4423, COL24A1, ASB17, ZNHIT6, LMO4, LINC01140, RNU5E-1, RNU5D-1, TYW3, MIR186,
ZRANB2, ZRANB2-AS1, ADGRL2, PTGFR, C1orf52, SSX2IP, GBP3, LINC01364, ST6GALNAC3, AK5, ST6GALNAC5, HS2ST1, USP33, SLC44A5, ZZZ3, PIGK, SELENOF, PTBP2, FLJ31662, RWDD3, TLCD4, DPYD-AS1, ALG14, NEGR1, LRRC8C-DT,
LRRC8B, LRRC8C, GEMIN8P4, LRRC8D, GBP5, GBP1P1, GBP6, ZRANB2-DT, GBP7, GBP2, TLCD4-RWDD3, PKN2, KYAT3, RBMXL1, GTF2B, LOC729970, CNN3, GBP1, GBP4, HSP90B3P, CDC7, ZNF326, ZNF644, BARHL2, FPGT-TNNI3K,
TNNI3K, HFM1, C1orf146, BTBD8, RPAP2, GLMN, EPHX4, BRDT, F3, PTGER3, UAP1, UHMK1, C1orf226, SH2D1B, GFI1, LOC100505795, SLC44A3, NEFH, DDAH1, TGFBR3, LOC100131564, NUDT4B, SNORD21, EVI5, DR1,
TMED5, MTF2, CCDC18, MIR760, GCLM, ARHGAP29, ABCA4, ABCD3, CRYZ, SNORA66, RPL5, DIPK1A, LOC100129046, FNBP1L, BCAR3, BID, BCL2L13, HDHD5, HDHD5-AS1, TMEM121B, ADA2, CECR3, IL17RA, MGC27382, DPYD,
FRMPD2B, ATP6V1E1, PBX1, CECR2, MIR3198-1, DNTTIP2, CECR7, GAB4, HSFY1P1, HLA-DQA1, NDC1, PIN1P1, YPEL1, NEGR1-IT1, DIO1, YIPF1, IFT25, SLC35D1, SERBP1, IL12RB2, IL23R, C1orf141, MICAL3, INSL5, MIER1,
DNAI4, DYNLT5, MIR4422, POM121L8P, MIR3117, SYT2, DEPDC1, RPE65, MIR5095, PLPP3, PRKAA2, C8B, ANKRD13C-DT, LRRC40, LRRC7, PEX26, GLIS1, MIR301B, MIR130B, PPIL2, YDJC, MAPK1, SDF2L1, CCDC116, MIR648,
TTC4, ANGPTL3, ANKRD13C, CCT8L2, TPTEP1, XKR3, CYB5R5, MRPL37, CDCP2, TMEM59, MIR4781, LDLRAD1, LOC100507634, USP24, MIR1262, DIRAS3, TCEANC2, WLS, BSND, MIR4426, TMEM61, PCSK9, DNAJC6, PARS2, SGIP1,
SRSF11, FLJ41941, FYB2, C8A, CTH, LRRIQ3, TUBA8, UBE2L3, MROH7, MROH7-TTC4, DOCK7, USP1, L1TD1, KANK4, TACSTD2, OMA1, AK4, SSBP3, LOC100129138, TM2D1, CES5AP1, ZDHHC8BP, GUSBP11, IGLL1, PDE4B,
GADD45A, GNG12, GNG12-AS1, TTC22, LOC642366, NFIA, HSD52, JUN, MYSM1, JUN-DT, PLPPR5, LEPROT, ANKRD62P1-PARP4P3, SLC25A18, FAM151A, SLC71A1, SLC35A3, SASS6, AGL, DAB1, ISL1, HIC2, DBT, ACOT11, MIR4711,
CYP2J2, HOOK1, SNX7, C1orf87, LRRC39, TRMT13, MIR5698, PALMD, FBXW4P1, HLA-DRB5, DHCR24, TMEM191C, BCR, DNAJA1P5, MIR553, RTCA, OLFM3, MIR2682, MIR137, MIR137HG, RNPC3, HLA-DRB1, RAB36, VPREB1, LOC729987,
PI4KAP2, HLA-DRB6, PTPRN2, EXTL2, DPH5, SLC30A7, S1PR1, LOC100129620, DGCR6, MIR942, TTF2, TRIM45, CD101, PLPPR4, SLC25A1, DRICH1, COL11A1, VTCN1, BMS1P20, CLTCL1, PRODH, GPR88, VCAM1, LINC01349, NOX5,
CD58, KDM5A, MIR320B1, CD2, ESS2, TSSK2, GSC2, MAN1A2, MRPL40, C22orf39, UFD1, ATP1A1, ATP1A1-AS1, KLHL22, ZNF74, USP18, DGCR11, OR4K15, FCGR1BP, H2BP1, CDC14A, DGCR5, MED15, PTGFRN, POM121L4P,
TMEM191A, FRRS1, P2RX6, P2RX6P, SLC7A4, LRRC74B, TENT5C, WDR3, SCARF2, HIRA, IGSF3, RUMY2, DGCR2, THAP7, LRRC74BNL, LZTR1, THAP7-AS1, AIFM3, MED25, PTOV1-AS1, PTOV1, FUZ, LEPR, TBX15, GDAP2,
EMBP1, WARS2, SPAG17, CIMAP2, BCRP2, AP2A1, RSPH14, GNAZ, CRKL, CLDN5, CDC45, CPT1C, LINC00639, EMB, MIR643, ZNF766, ZNF480, PARP8, ADAM30, CLEC14A, TSKS, LINC00622, SSTR1, LINC00895, ZNF610,
HAS1, FPR1, SERPIND1, SNAP29, HAO2, HSD3B2, HSD3B1, ZNF697, REG4, NBPF7P, PPP2R1A, EPHA5-AS1, HMGCS2, PI4KAP1, TMEM191B, RIMBP3, NOTCH2, ZNF880, ZNF528, ZNF600, ZNF611, ZNF83, ZNF836, ZNF137P, ZNF701,
FPR2, DAZ1, HSD3BP4, EPHA5, HCG23, BTNL2, HLA-DRA, ACTG1P4, ZNF534, BIRC8, FAM90A27P, PI4KA, ZNF320, ZNF577, ZNF808, ZNF160, AMY2B, MIR4503, SLC25A21-AS1, FPR3, IGBP1P1, VN1R4, VN1R2, ZNF845, ZNF677,
ZNF765, ZNF525, ZNF613, ZNF816, TECRL, ZNF578, PHGDH, ZNF415, ZNF347, TSBP1, ZNF616, GP1BB, SEPTIN5, SEPT5-GP1BB, RTL10, ZNF702P, NF1P2, ZNF17, VN1R1, ZNF749, ZNF649, ZNF471, ZNF667-AS1, FOXA1, MIR185,
ZNF417, ZNF586, TOP3B, PBX2, GPSM3, AGPAT1, AGER, RNF5, NOTCH4, ZIK1, ZNF416, ZNF134, ZNF530, ZNF550, TBX1, ZNF773, GNB1L, TRAPPC2B, ZNF548, ZNF543, ZNF304, ZNF547, ZNF154, TPM3P9, ZNF671,
ZNF551, ZNF776, ZNF614, ZNF841, PPP2R3C, FAM177A1, ZNF582, ZNF761, PRORP, EGFL8, PSMA6, MIR4761, ARVCF, ZNF350, ZNF816-ZNF321P, INSM2, NFKBIA, ZNF667, ZNF813, OR10C1, TRMT2A, MIR1306, MIR3618, DGCR8, PPM1F,
MAS1L, OR2H1, LOC100507547, PRRT1, PPT2, FKBPL, PPT2-EGFL8, PEG3, PEG3-AS1, MIMT1, MIPOL1, ZNF460, ZNF542P, TANGO2, PAX9, ZNF583, ZNF582-DT, FKBP1AP1, ZNF587, ZNF587B, ZNF814, OR11A1, OR12D2, OR12D3, LILRP2,
LINC00896, LOC284865, SMIM17, ZNF835, ZNF419, ZNF211, ZNF321P, ZSCAN4, ZNF772, TXNRD2, LOC388849, ZDHHC8, RANBP1, BRMS1L, PTCSC3, ZSCAN1, ZNF665, ZFP28, ZNF552, LOC100128398, ZNF418, RALGAPA1, HDGFL1, ZNF28, GABBR1,
ZFP57, MOG, UBD, HLA-F, HLA-F-AS1, IFITM4P, SNORD32B, LINC01015, OR2H2, HLA-G, ZNF135, LOC554223, HCG4, ZIM2, NKX2-8, MOV10, TAFA3, PPM1J, RHOC, NKX2-1, SCAND3, CAPZA1, BUB1, ST7L, OR5V1,
NLRP7, NCR1, LILRB1, LILRB4, MIR1286, ZNF544, AURKC, ZNF805, LOC646862, ZNF8, ZNF549, ZNF584, ZNF432, LRIG2, AKR7A2P1, RBM15, LOC440600, NLRP2, PRSS16, SRP54, H2BC12, H2AC12, H2AC11, MIR3143, LOC100270746,
H2BC11, H4C9, MICA, ZNF470, ABT1, ZNF256, C19orf18, VSTM1, ZNF606, TARM1, HCG9, PRL, KCNA3, ZNF615, LILRA3, TNXA, CYP21A2, CYP21A1P, DUXA, ZIM3, NLRP5, C4B_2, DXO, C4B, C4A,
WHR1, SKIC2, MIR1236, NELFE, ZSCAN22, OR2B3, ZNF264, OR2J3, ZNF132, TRIM27, MIR4256, LOC401242, SFTA3, OR2W1, LOC100129636, ZNF311, WNT2B, GPX5, BTN3A1, BTN3A2, BTN2A2, ZSCAN5B, MBIP, GALP, GGT3P,
MYADM, H2AC6, H2BC4, LTA, POM121L1P, GGTLC2, LRRC42, HFE, H1-6, H4C3, H2AC4, H3C2, DPRX, LILRA1, FCAR, H4C2, ZNF329, H2BC3, H3C3, LAMTOR5, SLC16A4, LOC643441, SLC27A5, ZBTB45, SEC22B,
OSCAR, HCP5, DDX39B, ATP6V1G2-DDX39B, SLC16A1, MCCD1, SNORD117, KCNC4, LOC284379, HMGN4, COMT, ZNF444

Low copy number (94):
TBC1D3P1-DHX40P1, TBR1, STK3, TARBP1, DNAH10, DDX10, LOC339298, PCDHA11, RB1, C9orf153, EXT1, GALC, PCDHA10, SMARCA4, TNFRSF13B, AGTPBP1, PCDHA8, PCDHA9, PCDHA4, PCDHA5, PCDHA6, PCDHA3, PCDHA1, PCDHA7, PCDHA2,
NRG1, FAM167A, SMYD3, FKBP5, LOC285847, UBASH3B, LOC283683, LINC00965, FBXO31, IMPACT, HRH4, NAALADL2, ATP8A2, USP17L4, USP17L1, TMEM132B, SS18, PSMA8, LOC729950, AQP4, PCAT18, RNF122, TTI2, MAK16, FAM66B,
DUSP26, NRG1-IT3, PPP2CB, UBXN8, TAF4B, GSR, RBPMS-AS1, CYP2A6, MIR3148, SARAF, MBOAT4, AQP4-AS1, LINC00589, ZNF705G, TEX15, RBPMS, DNM3OS, MIR199A2, MIR214, MIR3120, TNFSF4, TNFSF18, PIGC, PRDX6, VAMP4,
MYOC, METTL13, LOC730159, ANKRD45, PURG, LEPROTL1, LINC02209, DCTN6, KLHL20, SELE, DUSP4, EXTL3, MIR4288, INTS9, SMIM18, ZNF281, DDX59, TOP1P1, FASLG
